Organism: Xenopus tropicalis
Source: Alliance of Genome Resources disease annotations
Evidence codes: IEA electronic annotation

Associated genes (2):
- dock8 (dedicator of cytokinesis 8): implicated via orthology, IEA based on DOCK8 (Hsa)
- foxp3 (forkhead box P3): implicated via orthology, IEA based on FOXP3 (Hsa), Foxp3 (Mmu)

Disease: immune dysregulation-polyendocrinopathy-enteropathy-X-linked syndrome
An autoimmune disease that is characterized by onset in infancy of refractory diarrhea, endocrinopathies, type 1 diabetes mellitus, and dermatitis that has material basis in X-linked recessive mutation in the forkhead box P3 (FOXP3) gene on chromosome Xp11.
Identifier: DOID:0090110
Synonyms: autoimmune enteropathy type 1; autoimmunity-immunodeficiency syndrome, X-linked; Diabetes Mellitus, Congenital Insulin-Dependent, with Fatal Secretory Diarrhea; Diarrhea, Polyendocrinopathy, Fatal Infection Syndrome, X-Linked; DMSD; Enteropathy, Autoimmune, with Hemolytic Anemia and Polyendocrinopathy
Parent terms: is a secretory diarrhea; is a X-linked recessive disease; is a syndrome; is a autoimmune disease; is a type 1 diabetes mellitus
